Organism: Rattus norvegicus
Source: Rat Genome Database disease ontology annotations
Evidence codes: ISS sequence or structural similarity

Genes annotated directly (2):
- Kcnab2 (potassium voltage-gated channel subfamily A regulatory beta subunit 2): ISS from MouseDO
- Casz1 (castor zinc finger 1): ISS from MouseDO

Disease: chromosome 1p36 deletion syndrome
A chromosomal deletion syndrome that has material basis in by deletion of the chromosome 1p36 region and is characterized by severe intellectual disability, a small head, deep-set eyes with straight eyebrows, midface hypoplasia, a broad, flat nose, a pointed chin and low-set ears.
Identifier: DOID:0060410
Synonyms: 1p36.33 deletion; 1p36 deletion syndrome; chromosome 1, 1p36 deletion syndrome; chromosome 1p36 deletion syndrome, distal; deletion 1p36; monosomy 1p36
Parent terms: is a chromosomal deletion syndrome
